Organism: Mus musculus (genes given as human orthologs)
Source: Harmonizome dataset MPO Gene-Phenotype Associations
Set type: phenotype
Association: gene-phenotype associations from phenotyping studies of knockout mice
Measurement: association by various assays depending on phenotype

Genes (7):
PTPRB, ABI1, CLU, IFT38, IFT54, PNPLA2, RDH10

Gene set: cardiac edema
abnormal accumulation of fluid in the interstitial tissues and cavities of the body due to impaired cardiac function or congestive heart failure; usually characterized by increased venous and capillary pressures and often associated with renal sodium retention (Mammalian Phenotype Ontology, MP_0012270)
Link: http://www.informatics.jax.org/searches/Phat.cgi?id=MP:0012270
